Organism: Drosophila melanogaster
Source: Alliance of Genome Resources disease annotations
Evidence codes: IEA electronic annotation

Associated genes (9):
- SdhA (Succinate dehydrogenase, subunit A (flavoprotein)): implicated via orthology, IEA based on SDH1 (Sce)
- AspRS-m (Aspartyl-tRNA synthetase, mitochondrial): implicated via orthology, IEA based on MSD1 (Sce)
- fbp (fructose-1,6-bisphosphatase): implicated via orthology, IEA based on FBP2 (Hsa)
- eIF2beta (eukaryotic translation initiation factor 2 subunit beta): implicated via orthology, IEA based on SUI3 (Sce)
- bwa (brain washing): implicated via orthology, IEA based on YDC1 (Sce), YPC1 (Sce)
- AlaRS (Alanyl-tRNA synthetase): implicated via orthology, IEA based on AARS1 (Hsa)
- Polr1D (RNA polymerase I and III subunit D): implicated via orthology, IEA based on RPC19 (Sce)
- ClC-a (Chloride channel-a): implicated via orthology, IEA based on Clcn2 (Mmu)
- eIF2γ: implicated via orthology, IEA based on GCD11 (Sce)

Further genes annotated to more specific terms (59):
Abcd1, Abcd3, ACOX1, Acox57D-d, Acox57D-p, AIMP1, AIMP2, AlaRS-m, ArgRS, betaTub56D, bgm, bib, CG13926, CG1572, CG4301, CG4586, CG8814, CG9981, Drip, Eglp1, Eglp2, Eglp4, eIF2Balpha, eIF2Bbeta, eIF2Bdelta,
eIF2Bepsilon, eIF2Bgamma, Elovl7, GluProRS, HGTX, hll, Hsp60A, Hsp60B, Hsp60C, Hsp60D, HtrA2, Hyccin, ifc, Lam, LamC, LSm7, M6, N, P5cr-2, Pex5, Polr1A, Polr1C, Polr3A, Polr3B, Polr3K,
Pvr, RNaseX25, RNF220, sll, Sod2, Timp, Tmem63, Ufm1, Vps11

Disease: leukodystrophy
A cerebral degeneration characterized by dysfunction of the white matter of the brain.
Identifier: DOID:10579
Parent terms: is a cerebral degeneration
Child terms with annotated genes: adult onset demyelinating leukodystrophy (2); hypomyelinating leukodystrophy (27); leukoencephalopathy with vanishing white matter (5); progressive leukoencephalopathy with ovarian failure (1); leukodystrophy and cerebellar atrophy (1); spastic ataxia 8 (1); megalencephalic leukoencephalopathy with subcortical cysts (5); adult-onset leukoencephalopathy with axonal spheroids and pigmented glia (1); retinal dystrophy with leukodystrophy (1); RNASET2-deficient cystic leukoencephalopathy (1); adrenoleukodystrophy (11); CADASIL (2); Canavan disease (1)
